# PMC7920303 F3

Organism: Homo sapiens
Source: Enrichr library PFOCR Pathways 2023
Set type: genes read from a pathway figure of a published paper
Resource: https://pfocr.wikipathways.org/

Genes (16):
GPT2, MET, MPC1, MPC2, PHGDH, PSAT1, PSPH, SFXN1, SFXN3, SHMT2, SLC1A4, SLC1A5, SLC25A38, SLC38A1, SLC38A2, VIT

Study: PMC7920303
